Organism: Bos taurus
Source: Gene Ontology annotations
Aspect: molecular function
Evidence codes: IBA biological aspect of ancestor; IEA electronic annotation; ISS sequence or structural similarity

Genes annotated directly (1):
- SPR: enables, IEA; IBA; ISS

GO term: sepiapterin reductase (NADP+) activity
Catalysis of the reactions: 7,8-dihydrobiopterin + NADP+ = sepiapterin + NADPH + H+ and (6R)-L-erythro-5,6,7,8-tetrahydrobiopterin + 2 NADP+ = 6-pyruvoyl-5,6,7,8-tetrahydropterin + 2 H+ + 2 NADPH.
Identifier: GO:0004757
Parent terms: is a oxidoreductase activity, acting on the CH-OH group of donors, NAD or NADP as acceptor
